Organism: Homo sapiens
Source: KEA3, GTEx.coexp library
Content: genes co-expressed with the kinase across GTEx samples

Co-expressed genes (300):
FOXP1, PPP1R12A, OSR1, DSTN, POGLUT3, ITGA10, RAB23, TSPAN2, LOXL1, PELO, GEM, AFAP1, SZRD1, TPM4, OSTM1, EXT1, FBXL12, ASPN, LTBP1, NTF3, VCL, LOXL1-AS1, MYL6, KCTD10, DAPK3,
COL8A2, PTGIR, PHLDB2, MRGPRF-AS1, ARSJ, SLC9D1, KLF7, KLHL42, GPC6, MYOCD, HMGN4, SULF1, KCNMB1, TBXA2R, ITGB1, WWTR1, HSPG2, ITGA8, TNS1, CALU, ITGB5, RBM7, RAP1B, LRRFIP1, RSU1,
RAB34, RBMS1, CNN1, MYH11, PCDHB7, COL4A2-AS1, SLC25A34-AS1, TRPC4, BNIP2, MRGPRF, CCDC107, MMGT1, SETD1B, WFDC1, MYH9, STK38L, PRDM6, CCDC102A, PLS3, TWSG1, MYLK, MARVELD1, STXBP4, PRSS23, FOXL1,
COL4A2, CSPG4, ALDH1B1, CMKLR1, IL13RA1, CFAP97, SLC71A1, SPOP, JAK2, AEBP1, SOD3, KANK2, ADAMTSL3, ACTG2, LATS2, ACTA2, CORO1C, TUBB6, ITGA11, RNF216-IT1, REEP3, SNAP23, PDGFC, HMCN1, SAP30,
PARVA, CACNA1C, PXDC1, SMOC2, SMIM10, CAVIN3, LINC00670, ACTN1-DT, USP3-AS1, CSRP1, TEAD3, CC2D2A, GJC1, CDC73, FAM180A, ACTN1, INAFM2, LINC00857, PTGIS, TOR1AIP1, GINM1, SORBS1, MR1, STON1, SRF,
PALLD, CLMP, EFEMP1, LTBP2, TES, ATP10A, ACOT9, TMEM47, PCSK7, TAF5L, C1QTNF7, SH3RF3, FERMT2, WDR1, CLIC4, PDE5A, FMOD, CACNA1C-AS1, NAV2, PDGFA, LINC02398, ADARB1, PICALM, FRZB, FOXC1,
ATP8B2, MAPRE1, MIER1, SH3BGRL, NOX4, CSGALNACT2, ESYT2, MSC-AS1, ITGA5, NXPH3, EMILIN1, ARID5A, SCARF2, SELENOM, SUSD5, DCHS1, TLN1, ZYX, OMD, FKBP7, CHSY3, MFGE8, TCP11L1, MFAP4, CTPS1,
LDLRAD2, ITGBL1, TMEM92-AS1, FILIP1L, ANTXR1, DIAPH2, AXL, MAN2B2, TPM2, PRKG1, CRIM1, MSN, EMP3, MKX, ROR1, CPXM2, ZEB1, LAYN, RTL8B, COL21A1, AMIGO2, FBXL22, SEC23A, SPEG, FAT4,
PITPNB, KCNMA1, CD151, MYL9, ITGA1, CRTAP, ILK, RRAS, HACD4, WWC3, TGFB1I1, PXDN, BMPR1A, IRAG1, RAB32, ABL1, COL14A1, YAP1, ACTB, HAPLN3, EOGT, PHETA2, VCAN, PRUNE2, THOC5,
COL5A2, STIMATE, ITGB3, ROCK1, CALHM5, RTL3, CAVIN1, TNFSF12, BAG2, LIMS2, RAP1A, OPN1SW, DORIP1, CPED1, IQGAP1, PPP1R12B, DNAJC13, FBLN5, MYO1D, SEC24D, FBLIM1, FTX, C1QTNF2, SERTAD4-AS1, FN1,
FLNA, ATP11C, TBC1D1, AOC3, MBNL1, COL8A1, CAP1, SNX18, PDK3, EFEMP2, COL6A2, DIXDC1, AIDA, MSRB3, RASSF3, SLMAP, PDZRN3, METTL24, ANO6, PKD2, LBR, FOXC2, RAI14, ADH5, PDLIM7,
TAGLN, NIBAN1, SLC4A7, INHBA, PPP1R14A, ARHGEF39, UBE2Q2, RBPMS, ATL3, MBNL1-AS1, LPP, PCDH7, SLC37A3, GLIPR1, OGN, KCNK15, ZMPSTE24, LMOD1, SPOPL, ENAH, TNFRSF11B, CALD1, GPC4, MYADM, SYDE1

Kinase: TGFBR1 (transforming growth factor beta receptor 1)
